Methylorubrum extorquens AM1: curated Gene Ontology annotations
Source: UniProt-GOA
Evidence codes: EXP inferred from experiment; IDA direct assay; IMP mutant phenotype; IPI physical interaction; ISS sequence or structural similarity

2-amino-4-hydroxy-6-hydroxymethyldihydropteridine diphosphokinase activity (molecular function, GO:0003848)
- folK (2-amino-4-hydroxy-6-hydroxymethyldihydropteridine pyrophosphokinase): enables, ISS

3-hydroxyacyl-CoA dehydratase activity (molecular function, GO:0018812)
- croR (3-hydroxybutyryl-CoA dehydratase): enables, IMP PMID:11872727

L-serine:glyoxylate transaminase activity (molecular function, GO:0050281)
- sgaA (Serine--glyoxylate aminotransferase): enables, EXP PMID:8144463

formylmethanofuran-tetrahydromethanopterin N-formyltransferase activity (molecular function, GO:0030270)
- ffsA (Formyltransferase/hydrolase complex subunit D): enables, IDA PMID:11532013; enables, EXP PMID:12123819

hydrolase activity, acting on carbon-nitrogen (but not peptide) bonds (molecular function, GO:0016810)
- fhcA (Formyltransferase/hydrolase complex Fhc subunit A): enables, IDA PMID:12123819

methylenetetrahydrofolate dehydrogenase (NADP+) activity (molecular function, GO:0004488)
- mtdA (Bifunctional protein MdtA): enables, EXP PMID:9765566; enables, EXP PMID:8144463

protein binding (molecular function, GO:0005515)
- ecfG1 (RNA polymerase sigma factor): enables, IPI with UniProtKB:C5AW20 PMID:19218445
- nepR (Anti-sigma factor NepR domain-containing protein): enables, IPI with UniProtKB:C5ASQ2 PMID:19218445; enables, IPI with UniProtKB:Q0PEV3 PMID:19218445
- phyR (Phyllosphere-induced regulator PhyR): enables, IPI with UniProtKB:C5AW20 PMID:19218445

glyoxylate metabolic process (biological process, GO:0046487)
- croR: involved in, IMP PMID:11872727

one-carbon metabolic process (biological process, GO:0006730)
- fhcA: involved in, IDA PMID:11532013
- fhcB (Formyltransferase/hydrolase complex Fhc subunit B): involved in, IDA PMID:11532013
- ffsA: involved in, IDA PMID:11532013
- fhcC (Formyltransferase/hydrolase complex Fhc subunit C): involved in, IDA PMID:11532013
